Organism: Gallus gallus
Source: Gene Ontology annotations
Aspect: biological process
Evidence codes: IEA electronic annotation

Genes annotated directly (2):
- BICD1 (BICD cargo adaptor 1): involved in, IEA
- MREG (melanoregulin): involved in, IEA

GO term: minus-end-directed organelle transport along microtubule
The directed movement of an organelle towards the minus end of a microtubule, mediated by motor proteins. This process begins with the attachment of an organelle to a microtubule, and ends when the organelle reaches its final destination.
Identifier: GO:0072385
Synonyms: microtubule minus-end-directed organelle localization
Parent terms: is a organelle transport along microtubule
